Gene set: LTBP1
Species: Homo sapiens
Database: Harmonizome dataset Pathway Commons Protein-Protein Interactions
Description: latent transforming growth factor beta binding protein 1. The protein encoded by this gene belongs to the family of latent TGF-beta binding proteins (LTBPs). The secretion and activation of TGF-betas is regulated by their association with latency-associated proteins and with latent TGF-beta binding proteins. The product of this gene targets latent complexes of transforming growth factor beta to the extracellular matrix, where the latent cytokine is subsequently activated by several different mechanisms. Alternatively spliced transcript variants encoding different isoforms have been identified. [provided by RefSeq, Jul 2008] (NCBI Entrez Gene Database, 4052)
Link: http://www.ncbi.nlm.nih.gov/gene/4052
Set type: interacting protein
Association: protein-protein associations from low-throughput or high-throughput protein-protein interaction data
Measurement: association by data aggregation

Genes (12):
ATN1, CACNA1A, FBN1, FBN2, FBXO6, FN1, IGFBP3, ITGB5, PCOLCE, SMURF1, TGFB1, TGM2
